GO term: ventral spinal cord interneuron specification
Species: Mus musculus
Database: Gene Ontology annotations
Description: The process in which a cell becomes capable of differentiating autonomously into a ventral spinal cord interneuron in an environment that is neutral with respect to the developmental pathway.
Identifier: GO:0021521
Parent terms: is a neuron fate specification; is a cell fate specification involved in pattern specification; part of ventral spinal cord interneuron fate commitment
Aspect: biological process
Evidence codes: IDA direct assay; IMP mutant phenotype; ISO sequence orthology

Genes annotated directly (5):
- Lhx3 (LIM homeobox protein 3): acts upstream of or within, IDA PMID:19666821
- Dbx1 (developing brain homeobox 1): acts upstream of or within, IMP (occurs in neural tube; results in specification of interneuron) PMID:11239429
- Shh (sonic hedgehog signaling molecule): acts upstream of or within, ISO
- Sox1 (SRY (sex determining region Y)-box 1): acts upstream of or within, IMP PMID:20844123
- Dmrt3 (doublesex and mab-3 related transcription factor 3): acts upstream of or within, IMP (occurs in spinal cord) PMID:22932389
